microRNA set: Alkbh5
Species: Mus musculus
Database: miEAA, NPInter mature

microRNAs (1):
- mmu-miR-342-3p
